HOXA9 (homeobox A9)
Homo sapiens, ChEA3, ReMap ChIP-seq library

Content: genes near the strongest ChIP-seq peaks of the factor, merged over experiments

Putative targets (1454):
MT-ND1, MT-TL1, MT-TI, MT-TQ, MT-TM, MT-ND2, MT-TW, MT-TA, MT-TN, MT-TC, MT-TY, MT-CO1, MT-TS1, MT-TD, MT-CO2, MT-TK, MT-ATP8, MT-ATP6, MT-CO3, MT-TG, MT-ND3, MT-TR, MT-ND4L, MT-RNR2, MT-ND4,
MT-TV, MT-TH, MT-TS2, MT-TL2, MT-ND5, MT-RNR1, MT-TF, MT-ND6, MT-TE, MT-CYB, MT-TT, MT-TP, FLT3, PAN3-AS1, PAN3, NLRP3, NEMP1, NAB2, RNU6-1114P, ROPN1L, RNU1-2, ROPN1L-AS1, C14orf93, TRAJ23, TRAJ24,
H2AC7, H2BC7, H4C5, TRAJ22, TRAJ25, TRAJ26, H2BC8, TRAJ21, H3C4, PTK2, TRAJ20, H2AC8, TRAJ27, TRAJ19, TRAJ28, TRAJ18, LMOD3, TRAJ17, TRAJ29, TRAJ30, ABHD14A-ACY1, RAB8A, PCBP4, TRAJ31, TRAJ32,
ABHD14A, TRAJ16, TRAJ33, TRAJ34, RNU5F-1, TRAJ35, ACY1, ABHD14B, ZNF774, TRAJ14, GPR3, TRAJ36, TRAJ13, H4C4, CLEC16A, LAPTM5, STAC2, TRAJ12, DEXI, H3C6, TRAJ37, RNU5D-1, TRAJ11, RN7SL744P, ARL6IP5,
PSAP, MIR548S, TRAJ10, RPL29, TRAJ38, MIR5708, TRAJ39, RNU6-1136P, KCNMA1, RPL32, PCAT5, MIR148B, OR13C7, RNU7-38P, MIR3667, TNFRSF10B, PROM1, RNU5E-4P, GREM2, SFT2D1, RNU5E-1, FLI1, RN7SKP198, SNORA7A, TRAJ9,
CCDC152, RNU4ATAC14P, ATP6V0A1, SNORD118, EVI2B, PLD1, LINC02205, MIR4439, FCRL4, TRAJ40, ZNF267, LINC02487, GPR84, CARD8-AS1, MIR6888, TMIGD1, PNMA8B, TMEM107, METTL9, TMEM94, CARD8, H4C11, EFCC1, SETD2, KIF9-AS1,
NVL, FAR1, FAR1-IT1, RNU4ATAC15P, MIR3692, SPINK2, SEC63, RNU6-1045P, UBA3, TTLL2, RNU6-1219P, H4C12, PARP16, RNU5B-1, SAA4, RGS13, TRAJ7, CFAP92, RNU6-35P, ERMN, ZC3H12C, B4GALT1, RNU5A-1, PIK3R5, TPD52,
IGSF6, COA7, FAM174B, LINC01700, LINC01333, RNU1-124P, B4GALT1-AS1, UBE2J1, H3C3, PHF19, GNB1, DCTN6, ZNF395, SUPT7L, SAV1, SYS1-DBNDD2, RNU4-84P, TRAJ41, PTGER4, SLC4A1AP, HTR3E, LAPTM4B, RNU6-491P, MAP1LC3B2, H1-2,
BTBD19, GGA2, EVI2A, RNU6-82P, ADGRG7, H4C9, VAMP2, ITGAX, COL2A1, TM6SF1, PLXDC2, RNU5E-6P, TRAJ6, AJUBA, SIGLEC9, TRAJ42, SYS1, DYNLT4, ZNF750, H2BC3, H2AC11, ALMS1-IT1, H2BC12, BTN3A2, H1-3,
PCSK4, REEP6, ALOX5AP, ARHGAP19-SLIT1, RPS29, LRR1, ARHGAP19, H2BC11, IL26, LINC02538, H2AC12, CCDC198, RN7SL357P, LINC01331, RN7SL1, WDR89, CD82, MIR3143, SLC2A8, MMD, DYM, NUDT7, SPON2, CTBP1-AS, LBR,
RNU6-938P, CLEC5A, RN7SL382P, MACF1, TRAJ43, QPRT, EGR3, SPATA12, TRAJ5, REEP5, RNA5SP333, RNU6-12P, SAA2-SAA4, SAA2, RNA5SP90, GMPR, RNU6-793P, UBE2R2-AS1, GDNF-AS1, ZC3H11A, ZBED6, TMEM154, TPM4, OR7A17, KIF2C,
RN7SL814P, EIF2A, INSR, TCP10L2, RNU6ATAC42P, CXCR4, PXK, GDNF, BORCS6, FER1L6-AS1, TRAJ44, SNRNP70, LINC02265, ENDOD1, KIAA2013, PER1, UBE2R2, RNU4-83P, CD164L2, TBC1D10B, CD2BP2, MYL11, NF1, DNAJC10, NUP205,
H2BC15, MAPKAPK2, KLHDC4, SENCR, PRDX1, MIR4733, ARFGAP3, LINC01855, H2AC15, MMP7, BIRC2, TRAJ45, TCTN1, DYRK1A, RN7SL163P, CXADR, TRAJ4, RNU6-40P, RN7SL62P, FCGBP, LINC02694, CMIP, OTOA, AGFG1, RNU6-516P,
NUCB2, RUNX2, PTPN1, TRAJ46, PIK3C2A, ABTB3, H2BC6, VIM, TMED10, MIR3148, H2BC14, DUSP6, PPTC7, GPR62, H4C6, PRSS12, BMF-AS1, H2AC14, RN7SL303P, RN7SL856P, MIR6855, ZNF217, RDH10, MIR3678, TRAJ47,
TRAJ3, RAB12, SRGAP3-AS4, CTU1, LINC01544, RNA5SP369, XBP1, PLK3, COLEC10, RPL7, GRB2, SMIM3, GNPTAB, TXNIP, PNMA8A, RNU4-46P, RNA5SP301, RN7SL708P, HTR3E-AS1, HTRA4, VIM-AS1, RBM17, RNF222, RPL26, PLOD1,
AGTPBP1, RN7SL272P, C10orf67, ADCY9, TRAJ2, CAPN14, TRDMT1, ADGRB3, EHF, NMT2, IFNGR2, TMED6, THEMIS2, GDE1, EHD3, NCKAP5, SC5D, IL7R, RNU6-196P, HECTD4, SNORA24B, GPATCH4, TTC24, NAXE, LINC02431,
EMID1, MIR4420, DCK, LINC02870, ASPH, MIR4470, RNU6-1005P, POMK, ALPK2, RN7SL704P, LINC01277, CALCOCO2, TRAJ1, RNU6-70P, PPP1R14C, TLCD3B, ALDOA, MIR6883, MIR4681, URAD, STIM1, MIR4687, RAF1, KCNK5, CASP1,
CASP5, ADAMTSL5, P2RY14, SELENON, EZH2, RN7SL569P, ECE1, TRAJ48, RN7SL492P, CCP110, NDEL1, IL13RA1, ST6GALNAC2, KCNN4, ETS1, MYO1A, MBOAT4, DCC, SNHG6, CFAP418-AS1, SNORA108, H2AC4, LCP2, RPL19, RNU6-950P,
RN7SL387P, AICDA, ZNF48, GNA12, H3C10, IPCEF1, MYRIP, COG8, PDF, NIP7, RNY1P1, C10orf105, ZNF114, AKR1A1, COL21A1, LRRK2, RN7SL756P, MIR548AA2, RNU1-5P, CHRNA9, RN7SL45P, MIR4724, MTAP, TRAJ49, CHST2,
MIR4520-1, DCTN4, OSTM1, NR2E1, RECK, CEP57L1, LINC02069, RFTN1, C8orf89, C18orf32, LINC01079, C19orf25, MIR1539, ZNF318, SMARCA2, RNU7-97P, ITSN1, OMG, SLC39A12-AS1, VSIR, NFATC3, H3C2, RPF1, GTF3A, SESN1,
LINC00158, TAS2R38, RNU6-1162P, HSH2D, LINC01335, RNU6-178P, LINC01298, RN7SKP11, H4C7, BMP10, LETM1, NSD2, LINC02006, H2AC13, RAB31, TRAJ50, HIP1, ITGB5, GABRR1, LINC02015, RNU6-163P, TRAC, SRSF8, H2BC13, TCF24,
LIN7B, LINC00161, GPR31, HELZ, CKS2, MIR3153, SECISBP2, CRYZL1, IL1R2, SBF2, ACAD10, IL2RA, BRAP, KRABD2, RTN4, LINC00942, WNT5B, RN7SKP93, C2CD2, SNORD58C, SCP2D1-AS1, LINC00652, SCP2D1, CCL26, RNU6-488P,
SDC4, LINC00968, LINC02242, OR2B11, H2BC5, ADA2, PLEKHG1, LINC00173, IQSEC1, IQGAP3, SNORD87, PHLDB2, LINC01746, SETD9, CACNB1, HSPA13, VPS8, DENND5A, CCN3, SLC6A9, RNU6-415P, SIGLEC7, RHOBTB2, PDGFRL, TEC,
IGF2BP2-AS1, H3C7, MGAT4A, PCLAF, TRIP4, CALML6, C17orf100, SIRT3, PSMD13, PMAIP1, HAPLN2, MED31, RNU6-727P, CCNH, TMEM234, EIF3I, FAM167B, LCK, DUSP22, SGK1, BCL11A, H2BC9, KDM2A, MIR623, KCNA7,
HIC1, H1-4, TRABD2A, AURKB, RMDN2, SNORD58A, PSMB5, DNAJC5B, IFIT1B, IFIT1, LHFPL3-AS2, PSD2-AS1, RNU6-236P, GPR87, ITGAE, SNORD58B, SHLD1, XPO7, TRAJ52, CCN2, ABLIM1, ST6GALNAC1, RNU6-227P, RNU2-4P, RNU6-210P,
CNIH4, FCN3, PPP5C, IL22, MIR6819, ADRB2, KLF2, H4C2, SPEN, BCL10, RPL17-C18orf32, RPL17, NFAM1, ZYG11B, ERP44, TMSB10, DOK2, ELOVL6, INVS, DUSP10, CD300LF, RN7SL692P, XIAP-AS1, XIAP, RNU6-122P,
ECHDC3, CAST, OGFR-AS1, LINC00659, MRGBP, OGFR, COL9A3, MIR21, PTPN11, RNU6-437P, LINC00208, RN7SL672P, SPN, RHOG, C19orf73, LRP1, RN7SL282P, HAPSTR1, BAG5, KLC1, COA8, RNU4-68P, RAD23B, PPFIA3, MIR548T,
BTN2A2, RPL6, LINC00910, TGIF1, PIRAT1, ERI3-IT1, DOCK10, PSMC4, FPR1, NME1, STAMBP, MIR29B2CHG, USP40, RNA5SP278, NDUFS8, FBXO16, ZNF408, NDUFAF1, RFT1, TGOLN2, DEPP1, GZMA, AP2S1, NME1-NME2, ANGPTL5,
SCAT1, RNU11, FAAP100, RNU7-1, NCOA7, ABHD15-AS1, TACO1, RMDN3, MYBPC1, GPBP1L1, ZSCAN23, RPL7A, STK11IP, PRRG2, RNU6-1, RPL38, SNORD59A, RPL11, SLC35F2, ZNF510, RPL35A, TBL1X, RNASE6, LGALS8-AS1, KPNA6,
OAS1, LINC01812, KHDC4, KIAA0586, SNF8, LINC01010, RNY4, LINC02522, ARIH2OS, ZNF613, RPS14, NUSAP1, RPL27, MED22, RPS15A, EPN2-AS1, RPL41, DBF4B, ILF2, RPS24, RBBP5, RNVU1-21, EFCAB9, RHEBL1, NUDT9,
BCL2A1, ARHGAP1, SAMD9, OIP5, SLC39A8, COMMD1, RNU4ATAC, SLAMF1, RIGI, MYC, OTUD3, SPINK4, POLG, COX6C, MYOSLID, VNN3P, NRL, DNAJC12, RRM2, TMEM248, RFC3, C8orf74, PKM, RNU4-2, SNORD60,
PLOD3, RAB39A, HAR1A, EEF1G, STIL, CXCL13, GEMIN2, CCT4, RAB7A, RNASE11, PMVK, GPCPD1, ELL, TIMM9, DZIP3, ZFP3, EEF1A1, TRIM38, EXOSC2, RNU1-19P, ATXN7L3B, CIP2A, TRAF3IP2, COX20, MSL2,
TFDP1, YJU2B, LINC00868, LRRCC1, ZNHIT1, RNU6-419P, INTS4, RNU6-85P, SGPP1, HAR1B, RASA1, FAM168A, FAM117B, AKR1D1, PCED1B-AS1, SFR1, MEIG1, DENND4A, POLR1B, TMEM140, TGFB2-AS1, CHD1-DT, DCAF11, SCTR, MRPS35,
MIR3198-1, RNU6-966P, SRP54, HDGF, ING3, DCAF15, CCNT1, KLHDC9, SNHG19, TMEM267, ZNF778, SMIM20, COX10-DT, COX10, MIR6084, TWF2, LRP4-AS1, SBK1, RNU6-172P, KRTAP19-3, ZNF304, OTUD4, MIR5194, DECR1, ZNF302,
ATP1A1-AS1, FOXN3, AP2A1, MIR3154, LINC02453, CCDC134, TRAV22, PIK3CA, RPL15, ASF1B, RMND1, ZNF714, UBE2V2, DLX4, SH2B1, FAM114A2, NEXN-AS1, TRMT1, CKAP5, RPL37A, ZNF503, CHD1, MRPL51, MFAP3, CREB3L2,
DCPH1, SNRNP40, LRRC9, SPTLC3, PSMD9, ANKHD1-EIF4EBP3, SNORA44, LINC00677, ZNF227, HAUS6, ARID1B, TMEM69, GALNTL6, ZNF503-AS1, PINK1, NXT1, GSR, CAMKMT, RNU6-1292P, TK2, ETV5, FAM110D, APAF1, CKLF, DNAJC19,
MINDY4B, MIR199B, SOX2-OT, CUL2, TUFM, LSG1, IKBIP, CKLF-CMTM1, C12orf57, TRAF7, CEBPB-AS1, MAILR, INIP, TLR3, RHOB, RBSN, MPP7, BIRC6, UBALD1, CLRN1-AS1, PREPL, SERINC3, RNU6ATAC, SPATS1, ARMC6,
ZCCHC17, TXNDC12, ANKHD1, SECTM1, H3C8, SARS1, RNA5SP368, CCT7, ATP5MC1, POPDC1-AS1, BTF3L4, RAPH1, TAPT1-AS1, DRG1, TNKS2-DT, TRMT61B, H2AC18, TMEM44-AS1, THAP3, TNKS2, ACY3, TGFB2, RN7SKP197, GPBP1, ATP5F1B,
SNORD24, RHBDD1, BCLAF1, ZNF503-AS2, LINC01605, SRP54-AS1, ABRAXAS2, MIR155HG, CBX6, INPP5F, RASSF3, ARID3B, CGGBP1, ELOVL4, LINC01923, CLINT1, RNU6ATAC41P, MGAT5B, PRADC1, RAB43, MIR142, FCMR, NCAPD2, LINC01808, MSRB2,
TNFAIP2, EIF3G, L3MBTL4-AS1, RASGRP2, NACC1, SLC25A45, RNU6-266P, USP3, POLR3E, KIF25-AS1, ALDH16A1, LINC02240, POT1-AS1, PAFAH1B2, SCGB2B2, ARIH2, C3orf38, ARFGEF1, UQCRFS1, RNU7-186P, LINC01096, TARS3, CEP135, HPN, ACYP2,
LINC01782, PSME4, TSPOAP1, GJD3, FIMP1, ADD2, ZC3H10, PAG1, MAP7D2, POT1, RPRD1A, RN7SL414P, UBE3A, EZR, EZR-AS1, BEST4, SNORA61, SUGP2, RNU1-96P, CEP126, GJA5, SLC25A28, MIR621, PODNL1, PPARA,
ESYT1, CTC1, LINC01392, DOC2A, ZNF732, ZNF616, LINC01560, HECW1, DMWD, LINC01991, PTTG1IP, STX1A, MAPKBP1, SORT1, PIH1D1, DHX8, MIR6071, MIR212, PDS5A, KDF1, RNU4-1, CRY1, RNU6-841P, SNHG12, CEBPB,
C1QTNF3, MIR6794, DRC11L, ICE1, MGAT1, MTRNR2L1, BATF3, FAIM, ATP5F1E, ANKRD13C, NEXN, FBXW11, CASC11, PUM1, CPNE8, RGMB-AS1, MAZ, CCND1, LASP1NB, SNORD36B, ADAM8, DNAH7, TIPARP-AS1, ANKRD13C-DT, IGSF1,
TARDBP, MTIF3, TSHZ1, FKBP15, RCSD1, SERTAD2, ADAMTS18, RNU6-677P, ZNF777, FRS3, POPDC1, GYPC, TMEM52, FNBP1, ADGRG5, OTULIN, PFAS, PRDX4, GNG2, POMT1, TMEM184B, CENPS-CORT, DNM1L, LINC01191, YWHAH-AS1,
RN7SL14P, CARHSP1, MESP1, APMAP, SLC31A1, IPO7, HOXB3, CEMIP, ZMYND11, RNA5SP185, ZNF444, GEN1, RNU6-1313P, RNU6-993P, KIF25, CHCT1, TNFSF18, GRIK2, HOXB6, SNORD36A, ZNF41, H2BC10, LINC00604, ATP11B, FGFR1,
RHEX, SERPINB2, UBE2K, DENND1A, SAA1, MIR7113, BCAN, ACSF2, CENPS, DCAKD, RNU4ATAC5P, ARMC2-AS1, HNRNPUL2, MIR4691, TCIRG1, MIR6753, DPF2, TIGD3, RN7SL509P, CTR9, HNRNPUL2-BSCL2, MIR132, GATAD2B, CD52, MGRN1,
COL4A2-AS1, RN7SKP92, STPG1, FCER1G, RN7SL174P, SEPTIN6, CAPZB, SOWAHD, RN7SL42P, NBN, MIR4799, ZNF654, TAPT1, NTN3, PTBP3, SNORD99, RN7SKP165, RNU6-451P, NSL1, SLAMF6, PLK2, UGCG, VEGFC, RHBDD3, SEL1L3,
RFPL4AL1, SNORD36C, DSCAML1, MIR1908, CDV3, CFLAR, DUS2, CD200R1L, H3C14, TATDN3, PTPN6, NTSR2, CDK17, NUGGC, ZNF710-AS1, PLK5, LINC02168, RNA5SP334, CIZ1, DNM1, RNU6-1013P, CBLB, BTBD6, EWSR1, IFNW1,
FRS2, APOD, LINC02427, UBXN11, HAND1, FOXP1, HYMAI, ZNF474, ST3GAL1, TENT4B, HM13, GRAMD1C, HIPK3, ZNF718, TMEM131L, IKZF1, PAX9, DTNA, LINC00620, FUS, HDAC1, RNA5SP190, CALHM3, RNU6-530P, TIPARP,
GEMIN8, BCR, TMPRSS11A, TSKS, NRTN, RNA5SP160, IL12RB2, TOMM6, RNU7-111P, YWHAH, TTC9C, GNAS-AS1, RGMB, RNU1-80P, RPL36AL, MAPK7, BTNL8, LINC02390, ARSG, TRIM55, RHBDF1, MIR4466, NAPA, P4HA2, SMIM19,
PTGR3, NT5E, TMEM117, OSBPL5, LYST, MIR629, LINC00993, MIR4721, MGAT2, HILPDA, RYK, CDC27, SRC, SENP2, MIR1302-8, SHKBP1, RPL22, VCF1, SLC25A38, MIR3157, SPNS3, C3orf85, PPP3CA, RN7SKP107, TBCC,
SLC66A1, PHACTR4, TRIM71, MBNL1, ERO1A, FBXO31, ZNF366, DPCD, IGKJ1, C4orf36, MORC1, MIR124-1HG, KDM8, NIPAL3, B9D1, RNU7-84P, CLEC1B, AKR7A2, OR4D9, B3GALT5-AS1, MORN1, UXS1, AP1S3, POC1B-GALNT4, RNU6-990P,
RER1, UQCC2, MFN1, PKNOX2, SPSB1, PIM1, RNU6-700P, CLEC2D, CEP85L, SRRM1, SAMD11, MIR4526, RNA5SP101, EXOC6, PDLIM2, PKNOX2-AS1, MPG, IGKJ2, NUAK2, DAGLA, TMEM63B, CGAS, RNU2-12P, RBBP6, CPEB2,
MACC1, FZD3, CREB3, TAGAP, IGBP1-AS2, PRICKLE4, CLEC2B, RNU6-475P, PPP4C, COL6A5, KRTAP19-2, POC1B, RNU6-528P, DOK5, CCR6, PLCB1, TLN1, STK33, ENDOU, RNU6-853P, CNIH3, LINC00222, SLC20A2, ITGA2, DGKD,
NTN1, RNU7-50P, KCNMB1, GCSAM, SYNPO, LINC01154, LINC01717, MYO1E, SLC22A4, RN7SL75P, RNU6ATAC19P, SMG6-IT1, TFAP2E, NKX3-2, RNU6-817P, RN7SL826P, SRGAP3-AS3, TP53I11, NKAIN2, FRMD8, IGKJ3, LINC01565, RNU6-952P, BIRC3, LINC02905,
MCU, ZFP36, LINC01796, MPEG1, RIPOR2, RN7SL334P, NEIL2, LINC02901, SEC23A, ITGB3, DCUN1D3, FAM81A, RNU1-42P, LINC01281, ALDH1L2, HRH2, HNRNPLL, ERI2, BICRAL, POC1B-AS1, MIR320C1, RN7SKP123, DPEP3, NIN, LINC01781,
PPP2R2A, ZNF688, GPR183, SYTL3, LINC01640, ZC3H7B, TOP1MT, RNU2-25P, MRPL14, POLR3A, CCDC26, RNU6-1233P, POU2AF1, TTLL6, SNORA70E, COMETT, RNU7-193P, RNU7-181P, IGKJ4, MIR6853, LINC00877, RN7SL93P, RNA5SP447, DEK, CPEB2-DT,
SNHG20, SEC14L1, SCARNA16, MIR6516, RNU4ATAC10P, VPREB1, CSGALNACT1, RNU6-313P, LINC00882, MIR3660, TMEM246-AS1, LINC01798, DUBR, EIF4H, CDCA7, ST8SIA5, DAP, ALDH1A3, TSPOAP1-AS1, LINC02580, RN7SL574P, MAP1LC3B, BSG, RNA5SP489, ZBTB10,
USP4, IDH2, LYRM1, IGKJ5
